Organism: Homo sapiens
Source: Probes & Drugs

Targets (6):
- CYP26A1 (cytochrome P450 family 26 subfamily A member 1): inhibitor; biochemical pActivity 8.29; cellular pActivity 8.29; drug target
- CYP26B1 (cytochrome P450 family 26 subfamily B member 1): biochemical pActivity 9.34; cellular pActivity 9.34
- CYP2C8 (cytochrome P450 family 2 subfamily C member 8): biochemical pActivity 6.66
- CYP2C9 (cytochrome P450 family 2 subfamily C member 9): biochemical pActivity 6.17
- CYP3A4 (cytochrome P450 family 3 subfamily A member 4): biochemical pActivity 6.33
- TACR2 (tachykinin receptor 2): antagonist

Compound: TALAROZOLE
